(-)-N-PORPHYNORAPOMORPHINE
Homo sapiens, DGIdb

Targets (8):
- ATXN2 (ataxin 2): DTC
- CBX1 (chromobox 1): DTC
- DRD1 (dopamine receptor D1): DTC
- DRD2 (dopamine receptor D2): agonist; GuideToPharmacology
- DRD3 (dopamine receptor D3): agonist; GuideToPharmacology
- EHMT2 (euchromatic histone lysine methyltransferase 2): DTC
- MAPT (microtubule associated protein tau): DTC
- VDR (vitamin D receptor): DTC
